Disease: MEDNIK syndrome
Species: Saccharomyces cerevisiae S288C
Database: Alliance of Genome Resources disease annotations
Description: A syndrome characterized by mental retardation, enteropathy, deafness, peripheral neuropathy, ichthyosis, and keratoderma. It is cause by homozygous mutation in the AP1S1 gene on chromosome 7q22.
Identifier: DOID:0060483
Synonyms: AP1S1-RELATED CONDITION; EKV3; erythrokeratodermia variabilis 3; erythrokeratodermia variabilis, Kamouraska type; impaired intellectual development, enteropathy, deafness, peripheral neuropathy, ichthyosis, and keratoderma; MEDNIK
Parent terms: is a erythrokeratodermia variabilis; is a syndrome
Evidence codes: IEA electronic annotation

Associated genes (1):
- APS1 (Aps1p): implicated via orthology, IEA based on AP1S1 (Hsa)
